Compound: PD049773
Species: Homo sapiens
Database: Probes & Drugs

Targets (4):
- LPAR1 (lysophosphatidic acid receptor 1): cellular pActivity 6.77
- LPAR2 (lysophosphatidic acid receptor 2): cellular pActivity 6.77
- LPAR3 (lysophosphatidic acid receptor 3): cellular pActivity 6.77
- LPAR4 (lysophosphatidic acid receptor 4): antagonist; biochemical pActivity 6.58; cellular pActivity 6.77
